Structure: posterior protocerebral neuroblast
Species: Drosophila melanogaster
Database: Alliance of Genome Resources curated wild-type expression
Description: Neuroblast that is located in the posterior protocerebrum during the embryonic stage (Urbach et al., 2003).
Identifier: FBbt:00001347
Parent terms: is a embryonic neuroblast; is a protocerebral neuroblast; part of protocerebrum primordium
Child terms with annotated genes: dorsal posterior protocerebral neuroblast (3); ventral posterior protocerebral neuroblast (2)

Genes expressed here (1):
- tll (tailless): (embryonic stage 10, RNA in situ) PMID:9334278; (embryonic stage 11, RNA in situ) PMID:9334278

Further genes annotated to more specific terms (3):
so svp toy
